increased cellular coenzyme Q10 level
Schizosaccharomyces pombe, PomBase single-locus phenotype annotations

A cell phenotype observed in the vegetative growth phase of the life cycle in which the amount of coenzyme Q10 measured in the cell is higher than normal.

Identifier: FYPO:0006979
Synonyms: increased cellular coenzyme Q10 level during vegetative growth; increased cellular ubiquinone 10 level; increased cellular UQ10 level
Parent terms: is a increased level of substance in cell during vegetative growth

Genes whose perturbation gives this phenotype (6):
- gpa2 (heterotrimeric G protein alpha-2 subunit Gpa2): gpa2delta (deletion, Substance quantification) PMID:31030285
- pka1 (cAMP-dependent protein kinase catalytic subunit Pka1): pka1delta (deletion, Substance quantification) PMID:31030285
- git3 (G-protein-coupled receptor Git3): git3delta (deletion, Substance quantification) PMID:31030285
- cyr1 (adenylate cyclase): cyr1delta (deletion, Substance quantification) PMID:31030285
- ssp2 (AMP-activated serine/threonine-protein kinase catalytic subunit Ssp2): ssp2delta (deletion, Substance quantification) PMID:31030285
- rst2 (DNA-binding transcription factor, glucose starvation sensing, Rst2): rst2+ (wild_type, Overexpression, Substance quantification) PMID:31030285; rst2-C2H2delta (partial_amino_acid_deletion, Overexpression, Substance quantification) PMID:31030285
